Transcription factor: ZNF527 (zinc finger protein 527)
Species: Homo sapiens
Database: ChEA3 tissue library, other lower GI
Content: genes co-expressed with the factor in samples of this tissue

Co-expressed genes (300):
ZNF273, PCBD2, NPFFR1, GABPB2, SENP7, ESCO1, ZNF570, ZNF791, ZNF431, CEP76, GLB1L3, LRRC57, PAAF1, EXPH5, PTPN2, CRYZL1, ZNF713, CCDC191, GPATCH2, ZNF506, RSBN1L, KIF3A, KIAA1958, KIF6, FAM221A,
ARID4B, NEMF, PTGR2, SAG, LYRM7, CDKAL1, ZNF844, ZNF347, CEP135, UTP15, PRMT9, PDE6A, MTREX, HNRNPA1P54, LCA5L, LRRC49, IFT54, TBCCD1, USP8, MTDH, PRRG4, C8orf44, ZNF100, TMEM67, ZNF461,
PDCL, FBXL20, ANKRD12, ZNF430, AL356053.1, C8orf34, ZFP82, TMEM68, HS3ST1, TAF1D, ZNF793, SLTM, ZNF302, LARP1B, ODF2L, CADM1, AHI1, HSPA4L, BDP1, FBXO48, LRRC69, TMEM161B, ZNF26, ZNF724, MAS1,
PLEKHD1, PGBD4, TMEM192, MCPH1, EFCAB11, ALG11, FBXL2, DCLRE1C, KLK11, GSTCD, ZNF611, TSLIG2, CYP20A1, ZNF329, ZBTB8A, FAM227A, EPPIN, MPV17L, MIGA1, MTA3, KIR3DX1, DNAJC24, ESF1, MTHFD2L, SMARCC1,
RBBP6, HINFP, DNAL1, PDCD6IPP2, CACNA1A, TADA2A, ZNF268, ZBTB25, DNAJC28, NAA15, NFXL1, ZNF277, LRRIQ1, ZNF486, DRC8, GCNA, AFG2A, EFCAB12, RPAP3, ZNF684, SIX4, ZNF681, SNIP1, ZBTB43, RASGRP3,
ZNF382, ZNF234, ZNF529, GSTO2, PNPT1, SPAG1, ZNF397, ZNF557, RNPC3, CASP8, CFAP206, PPM1K, RSBN1, MDM2, TAF1B, ZNF419, ESR2, SPICE1, MAK, AC063976.7, OMG, ZCCHC2, YTHDC1, TRAPPC2, PPIL3,
RSKR, TAS2R4, CCDC122, ZNF66, PPIAL4G, RP11-44F14.1, RSF1, COX18, ERICH3, ZNF552, ZNF846, ZFP30, PACRGL, FRMD4B, DNAI4, MT-ND4L, RASEF, SLX4IP, TNFRSF9, SANBR, IZUMO1, ZNF114, NME7, PRP4K, YIPF4,
LIN52, DCDC2, GPALPP1, CFAP251, LCTL, TRIM72, SLC25A30, AP1S3, SPATA17, KCNE1, ATAD5, MINDY2, DZANK1, ZNF559, PIGX, MYLK3, TMEM116, IFT74, PTCD2, ZNF677, CBX3, GTF2H2, ZNF714, ZNF555, DNAH11,
HOOK3, WDR93, ZNF490, CEP57L1, SLC25A33, VRK2, DYNC2I1, GALR1, CD160, DHFR2, MLANA, KIN, CSF2RA, CFAP263, SPEF2, LETM2, MDM4, EXOC1, CDC5L, NOL9, IFT56, MEMO1, CCDC170, ARL17B, ZNF674,
ATXN3, DNAH6, ZNF566, ANKUB1, AK9, PPP1R9A, FAM161A, RSPH3, XIAP, KCNJ6, STAU2, KCNMB3, MTRNR2L12, ST8SIA1, ZNF790, EBAG9, BBIP1, YWHAQP5, PCDHB1, CFAP97D1, TSPAN10, SRFBP1, ANKRD36B, PHACTR4, XRCC2,
EXOSC6, ZNF440, ADGB, PPP2R3C, RSPH4A, ARMC3, MECOM, DPPA4, MT-ND3, PLCB4, ZNF546, AGBL3, ZNF583, CEACAM8, PLIN5, SIRT5, DNAAF11, H2AC19, FCF1, DRC9, ERC2, AKAP5, ZNF8, RNF180, ZNF595,
CEP162, POLK, ZNF383, SERAC1, KCNJ5, DDX25, HYDIN, ZNHIT6, ZNF439, RAD51D, CCDC30, RP11-255H23.2, IRAK1BP1, MORN3, RP3-449O17.1, SDCCAG8, KCNJ2, TEC, SVIP, AL928654.7, DNAH7, CRLF3, KIAA0586, DDX46, CFAP418
